Organism: Homo sapiens
Source: Harmonizome dataset GAD Gene-Disease Associations
Set type: disease
Association: gene-disease associations curated from genetic association studies
Measurement: genetic association by data aggregation from genome-wide association and other genetic association studies

Genes (13):
AKT1, CUX1, DLL1, EDA, EDA2R, EGFR, FGFR2, GPC5, LEF1, MSX2, MYO5A, NOTCH1, TGM3

Gene set: hair thickness
disease cluster belonging to disease group developmental (Genetic Association Database)
